Relations of Homo sapiens PPP1R35 in MSigDB transcription factor motif sets, through Pathway Commons

PPP1R35 has its expression controlled by ELK1.